aminomuconate-semialdehyde dehydrogenase (NAD+) activity
Canis lupus familiaris, Gene Ontology annotations

Catalysis of the reaction: H2O + NAD+ + 2-aminomuconate semialdehyde = NADH + 2-amino-muconate.

Identifier: GO:0047102
Parent terms: is a aldehyde dehydrogenase (NAD+) activity
Aspect: molecular function
Evidence codes: IEA electronic annotation

Genes annotated directly (1):
- ALDH8A1 (aldehyde dehydrogenase 8 family member A1): enables, IEA
